Organism: Homo sapiens
Source: Enrichr library TISSUES Experimental 2025
Set type: genes or proteins expressed in a tissue or cell type
Resource: https://tissues.jensenlab.org/Search

Genes (1598):
AAGAB ABCA7 ABCD2 ABCE1 ABCF3 ABR ABT1 ACAP3 ACBD3 ACCSL ACO2 ACSL3 ACTL6A ACTR3C ADAM7 ADGRD1 ADGRG3 ADIG ADIPOR1 ADORA2A AFAP1L1 AGBL2 AGPAT1 AGTPBP1 AHSP
AIRE AJAP1 AKNA ALDH2 ALLC ALOX5AP ALPK3 ALYREF AMIGO1 ANAPC2 ANKLE2 ANKRD1 ANKRD12 ANKRD13A ANKRD13D ANKRD28 ANKRD35 ANKRD49 ANKS1B ANO3 ANP32B ANTXR2 ANXA5 AP2S1 AP3S1
APBA1 APBB1IP APH1A APMAP APOBEC3A_B APOC1 AQP9 ARAF AREL1 ARF4 ARF6 ARFGAP2 ARHGAP26 ARHGDIB ARID4A ARIH2 ARL13B ARL4A ARL4C ARL6IP1 ARMH1 ARPC3 ARRB2 ARRDC3 ASB10
ASTN2 ASXL1 ATAD2 ATG16L1 ATG16L2 ATG4B ATL2 ATM ATP11A ATP1A4 ATP5F1A ATP5F1E ATP5MC1 ATP5MC3 ATP5MK ATP5PD ATP5PF ATP6V0A1 ATP6V0C ATP6V1D ATXN1L ATXN7L3 B3GNT5 B4GALT5 BARHL1
BAZ1A BAZ2B BCCIP BCLAF1 BDH1 BEST1 BFAR BHLHA9 BHLHE23 BIRC2 BIRC5 BIRC7 BLOC1S2 BLTP1 BLVRB BMP6 BPIFB6 BPTF BRD7 BRIX1 BST2 BSX BTBD8 BTK BUB1B
C1GALT1 C1QB C2CD4B C4BPA CA1 CA13 CABP1 CABP5 CACHD1 CACNA1C CACNA1E CACNB4 CACUL1 CALHM3 CALHM6 CALM2 CAMK2N2 CAND1 CANX CAP1 CAPNS1 CARD16 CASP5 CATIP CBLL1
CBR3 CBX4 CBX8 CCDC102B CCDC124 CCDC136 CCDC141 CCDC160 CCDC175 CCDC32 CCDC40 CCDC88C CCDC89 CCDC93 CCL3 CCNB1IP1 CCND3 CCNDBP1 CCNH CCNK CCNL1 CCNT1 CCNT2 CCR6 CCT5
CD177 CD247 CD300LG CD302 CD36 CD58 CD63 CD82 CDC42SE1 CDCA7 CDHR4 CDIPT CDK12 CDK5RAP1 CDK6 CDK9 CDKN2D CDYL CEBPB CEBPZ CELSR2 CENATAC CENPC CENPN CENPW
CEP63 CERK CFAP20 CHAF1A CHCHD1 CHCHD7 CHD1 CHD3 CHD7 CHEK1 CHIT1 CHKA CHPT1 CHRAC1 CHRNA4 CHTF18 CHTF8 CHTOP CIAO1 CIB1 CIMAP1C CINP CKS2 CLDND1 CLEC12A
CLEC4D CLEC7A CLIC1 CLN3 CLN6 CLOCK CLPTM1 CMA1 CMIP CMTM3 CMYA5 CNBP CNKSR1 CNN2 CNOT11 CNOT2 CNPY3 CNTD1 CNTROB COL20A1 COL6A6 COLEC10 COLEC12 COMMD10 COMMD3-BMI1
COMMD5 COMMD6 COMMD7 COMT COPG2 COPS7A CORO1A COX16 COX5B COX6A1 COX6B1 COX6C COX7A2 COX7A2L COX7B COX8A COXFA4 CPQ CPSF1 CPSF4 CPSF4L CPSF6 CRABP1 CREB1 CREBRF
CREBZF CRLS1 CRNKL1 CRYBA2 CS CSNK2B CT83 CTC1 CTNNAL1 CTPS1 CTSG CTSW CUL3 CUL4A CUL9 CUTA CUX2 CWC25 CXCL1 CXCL11 CXCL16 CXCL2 CXCR4 CYB561A3 CYB5R3
CYBA CYP4B1 CYP7B1 CYSTM1 CYTH1 CYTH4 DAGLB DAZAP2 DBF4 DBI DBNL DCAF15 DCAF16 DDA1 DDAH2 DDIT4 DEDD DEFA1 DEFA3 DEFA4 DENND1A DENND1C DENND4A DEPDC4 DEPDC7
DGAT1 DHFR2 DHX38 DIP2C DIRAS2 DLGAP5 DLL4 DLX6 DNAJC21 DNAJC9 DNASE1L1 DNM2 DNTT DOK3 DOK4 DPF2 DPPA2 DRC11 DRICH1 DTL DTWD2 DUSP11 DUSP2 DUSP5 DYM
DYNLL1 DYNLL2 E2F2 E2F4 EBF2 EBPL ECI2 ECPAS EDA EDARADD EDN2 EEF1AKMT3 EEF2 EFCAB10 EFCAB3 EFNB1 EFR3B EHBP1L1 EHMT1 EIF1 EIF1B EIF2A EIF2S3B EIF3G EIF3J
EIF4A1 EIF4A3 ELF2 ELL EMB EMC10 EMC4 EMC8 EMCN EML3 ENOX1 ENTPD4 EPB41 EPB42 EPC1 EPC2 EPOR EPS15L1 EPS8 EREG ERI3 ERICH1 ERLIN1 ERMAP ERP29
ESR2 ETS1 EVI2A EXOSC9 EYA2 FAM117A FAM133A FAM133B FAM151A FAM161B FAM162A FAM168B FAM178B FAM186A FAM186B FAM216B FAM227A FAM76B FANCA FANCD2 FANCG FANCI FAR1 FARSA FBL
FBLN7 FBRSL1 FBXO11 FBXO28 FBXO3 FBXO9 FCER1G FCGR1A FCN1 FERMT3 FES FGFBP2 FGFR1OP2 FGL1 FHIP1B FHL5 FIGN FKBP1C FKBP5 FMNL1 FMNL2 FMO1 FN3KRP FNDC4 FOSB
FOXD3 FOXN1 FRAS1 FRMPD2 FSD2 FSIP2 FST FSTL4 FTL FTMT FUS FXN FXR1 FXYD5 FYTTD1 FZD1 FZD9 G0S2 GABARAP GABPB1 GABRG3 GADD45A GALNS GALNT18 GALT
GARIN4 GARIN6 GATA1 GATA4 GATA6 GCA GCC2 GFUS GGA2 GGACT GGNBP2 GHITM GIT2 GJA4 GJC3 GLI2 GLIPR2 GLIS1 GLRX5 GLT6D1 GLYATL3 GLYR1 GMPR2 GNA13 GNB1
GNL2 GOLGA8A GOLGA8N GOLT1B GON4L GORASP1 GOT1L1 GPAA1 GPATCH2L GPC6 GPCPD1 GPER1 GPN2 GPR141 GPR21 GPR65 GPS2 GRIA1 GRIK3 GRK7 GRM5 GSK3B GSTO1 GTF3A GTPBP1
GTPBP6 GUCA1B GVQW3 GYG1 GZF1 GZMB GZMH H1-1 H1-4 H2AC1 H2AC19 H2AC20 H2AC21 H2AC7 H2AZ2 H3-3B H3-4 H3-5 H3C13 H4C7 HAP1 HARS1 HAUS1 HBA1 HBD
HCLS1 HCRT HCST HDGF HDX HEATR9 HECTD2 HELZ HELZ2 HEMK2 HERC3 HEXA HEY2 HHAT HHEX HHIP HIGD2A HIP1R HJURP HLA-C HLA-DRA HLA-DRB3 HLA-E HLX HMBS
HMG20B HMGB1 HMGB3 HMGCR HMGN2 HMGN5 HMGXB4 HMOX1 HMX2 HNRNPA2B1 HNRNPAB HNRNPH2 HNRNPK HOXA6 HSD17B10 HSF1 HSF2 HSH2D HSP90AA1 HSP90AB1 HSPA14 HSPA1A HSPA1B HSPA8 HTR1D
HTR3E HTRA1 IAH1 ICA1 IDI1 IDS IER2 IFI27L2 IFI6 IFITM2 IFITM3 IFRD2 IFT25 IFT52 IKBKG IKZF5 IL10RA IL18RAP IL1B IL1RAPL1 IL1RN IL31 ILF2 ILKAP IMMT
INO80B INO80E INPP5D INSRR INTS12 INTS6L IP6K2 IREB2 IRF2BP2 IRF5 IRS1 IRX1 ISG20L2 ITGA4 ITGAM ITGB1 ITGB1BP1 ITGB2 ITSN2 JARID2 JMJD6 JMJD8 KANK4 KBTBD2 KCNA10
KCNJ6 KCNMB1 KCNN2 KCNQ3 KCNRG KDELR1 KDM1A KDM3A KDM4C KDM7A KEL KHNYN KIF23 KIF3A KIF5C KLF13 KLF5 KLHDC9 KLHL15 KLHL24 KLHL26 KLHL28 KLK10 KLK6 KLRB1
KLRK1 KMT2C KMT5A KPNA1 KPNA3 KRT36 KRT40 KRT86 KRTCAP2 KSR1 LAMP5 LAMTOR2 LBR LDHA LEPROTL1 LETMD1 LGALS3BP LGI3 LHX1 LIFR LILRA5 LILRB2 LIMD2 LIN28A LIN7A
LITAF LLPH LMF2 LNP1 LRFN2 LRIT3 LRPPRC LRRC3B LRRC52 LRRC73 LRRC74B LRRFIP2 LSM10 LTA4H LUC7L LY6E LYPLA2 LYRM1 LYST LYZ MAB21L3 MACROH2A1 MAD2L1BP MAD2L2 MAFG
MAGEB5 MAIP1 MAJIN MANBA MANF MAP3K2 MAP3K8 MAP3K9 MAP4K4 MARCHF10 MARCHF5 MARCKSL1 MARK2 MC4R MCCD1 MCEMP1 MCF2 MCF2L MCM3AP MCRIP1 MCRS1 MDM2 MED14 MED17 MED24
MED25 MED30 MEIG1 METTL23 MEX3C MFSD12 MFSD6L MGRN1 MGST3 MICALL2 MINK1 MKRN1 MKX MLKL MLLT10 MLLT6 MMP8 MMP9 MN1 MNDA MOB2 MOB3A MON1B MORC3 MORF4L2
MOV10 MPC2 MPDU1 MPHOSPH9 MPO MROH6 MRPL32 MRPL4 MRPL43 MRPL51 MRPL52 MRPL55 MRPL58 MRPS21 MRPS22 MSL2 MSMP MT2A MTA2 MTCL1 MTERF4 MTF2 MTMR14 MTMR6 MTPAP
MTPN MTSS1 MX1 MXD3 MXD4 MYADM MYD88 MYF5 MYLIP MYO18B MYO19 MYO5C MYOG MYRF MYSM1 MZT1 N4BP1 NAALAD2 NANOS1 NAXE NCAPH2 NCBP2L NCF4 NCOA4 NDC80
NDUFA6 NDUFAF8 NDUFB1 NDUFB2 NDUFB8 NDUFB9 NDUFC1 NDUFC2 NDUFS1 NDUFS5 NDUFS7 NECAP1 NELFCD NENF NEUROD1 NEUROG2 NFE2 NFKB1 NFKBIB NFKBID NFKBIZ NFX1 NFYB NGDN NHLH1
NHSL3 NIBAN3 NINJ1 NIP7 NKG7 NLRC5 NLRP1 NLRP7 NMD3 NME2 NME4 NME9 NMI NOCT NONO NOP10 NOP58 NPL NPM1 NPS NPTN NR1H2 NR2C1 NR4A1 NRROS
NSG1 NSMCE2 NT5E NTNG2 NUDC NUMA1 NUMB NUP107 NUP160 NUP210L NUP214 NUP37 NUP58 NUP85 NUP98 NXPH1 NXT1 OAZ1 OCIAD2 ODF2 OLFM4 OR13D1 OR2K2 OR51A7 OR7C1
ORAI2 ORC4 ORC6 ORMDL1 ORMDL3 OSCAR OSGEP OSTC OTOP1 OTUD5 OTULIN OTULINL P2RX1 P2RY8 P4HB PABPC1L PAF1 PAICS PAOX PARD3 PARVA PARVB PCDH18 PCDHB12 PCDHB5
PCDHB8 PCGF3 PCGF5 PCID2 PCLAF PCNX1 PCP4 PDCD2 PDE4B PDLIM7 PDS5B PDZD8 PEAK3 PEBP4 PEG3 PER1 PES1 PET100 PEX2 PF4 PFKFB2 PFN1 PHACTR3 PHF11 PHF19
PHF5A PHKB PHKG2 PHTF1 PHYKPL PIAS1 PIEZO1 PIGG PIGS PIK3C3 PIK3CG PILRA PIM3 PIP4K2A PIP4P2 PITX1 PLA2G3 PLA2G4C PLA2G6 PLAAT1 PLAAT5 PLAC8 PLCB2 PLCH2 PLD5
PLEKHA2 PLEKHO1 PLPP5 PLSCR5 PMAIP1 PMM1 PNPLA2 POGLUT2 POLD2 POLD4 POLE POLE4 POLR2C POLR2L POLR3B POP7 PPBP PPEF1 PPIE PPIL2 PPM1M PPP1R12A PPP1R15B PPP1R8 PPP1R9B
PPP2R1A PPP4R4 PPP6R2 PQBP1 PRAG1 PRDX2 PRKACG PRMT7 PRMT8 PROK2 PROX2 PRP4K PRPF31 PRPF39 PRR13 PRR15L PRTN3 PSMD12 PSMD5 PSME2 PSME3IP1 PSME4 PSMG3 PSTPIP1 PTAFR
PTBP2 PTBP3 PTCH1 PTDSS1 PTGER2 PTPN12 PTPN2 PTPN22 PTPRD PTPRJ PURG PWP1 PXT1 QTRT1 R3HDM4 RAB11FIP2 RAB18 RAB24 RAB2A RAB31 RAB37 RAB43 RAB4B RAB8B RABGAP1L
RABGGTA RAD21L1 RAD51AP1 RAD51C RAET1E RAN RANBP10 RANBP6 RAP1B RAP1GAP2 RAP2C RAPGEF2 RAPGEF5 RAPSN RARA RASGEF1B RASSF8 RB1CC1 RBBP6 RBL2 RBM34 RBM38 RC3H2 RCC2 RCE1
RCL1 RCOR3 RELT RESP18 RETN RFC2 RFC4 RFC5 RFESD RFLNB RFPL4A RFPL4AL1 RFWD3 RFX2 RGCC RGL4 RGS1 RGS14 RGS2 RHBDF2 RHEX RHOB RHOBTB1 RHOG RHPN2
RIMKLB RIN3 RIPOR2 RLF RLIM RMC1 RNASE11 RNASEH2B RNASEK RNF11 RNF113A RNF123 RNF145 RNF149 RNF151 RNF166 RNF19A RNF19B RNF213 RNF38 RNF43 RNPS1 ROBO1 ROBO2 ROMO1
RPF1 RPL10L RPL14 RPL18A RPL22 RPL22L1 RPL23A RPL27 RPL28 RPL29 RPL3 RPL31 RPL35 RPL35A RPL36 RPL36A RPL36AL RPL37 RPL37A RPL39 RPL6 RPL7A RPL9 RPLP0 RPLP1
RPN2 RPP21 RPRD1B RPS11 RPS14 RPS17 RPS18 RPS19 RPS2 RPS24 RPS25 RPS27L RPS4X RPS6KA1 RPS6KA6 RPS6KB2 RPS7 RPS9 RPSA RRP12 RRP7A RSPH10B RSRC2 RTF1 RTF2
RTL4 RTL8B RTN3 RTN4 RTP3 RTP4 RUVBL2 RXRB RYR3 S100A12 S100A5 S100A8 SAMD4B SAMHD1 SAP30L SAT2 SAXO5 SBF1 SCAF8 SCAND1 SCCPDH SCIMP SCYL1 SDHAF2 SEC11A
SEC22C SEC23B SECISBP2L SELENOO SELL SEM1 SENP3 SENP6 SERPINB1 SERPINB10 SERPINB8 SESTD1 SET SFI1 SFTPA2 SFXN1 SGTA SH2B1 SH2D6 SH3BP2 SHQ1 SIGLEC8 SIGLECL1 SIL1 SIM2
SIVA1 SLC11A1 SLC16A4 SLC17A9 SLC25A27 SLC25A28 SLC25A3 SLC26A1 SLC26A6 SLC27A3 SLC2A3 SLC2A4RG SLC35E1 SLC37A2 SLC38A5 SLC39A14 SLC43A2 SLC44A2 SLC4A1 SLC4A9 SLC51B SLC5A6 SLC60A2 SLC6A14 SLC6A6
SLC71A1 SLC9A8 SLCO1B1 SLFN13 SLITRK4 SLITRK5 SLMAP SMAD7 SMARCA2 SMARCA4 SMARCD2 SMCO2 SMIM24 SMN2 SMNDC1 SMOC1 SMTNL1 SNAI2 SNCA SNRNP25 SNRPB SNRPE SNU13 SNURF SNX33
SNX6 SOWAHB SPATA21 SPATA9 SPCS1 SPCS2 SPI1 SPIC SPIDR SPIN3 SPINT2 SPMIP9 SPNS3 SPOCK1 SPSB1 SPSB3 SPTB SPTLC2 SPTY2D1 SREBF1 SRGN SRP14 SRP72 SRP9 SRPK1
SRPX2 SSBP2 SSC5D SSMEM1 SSNA1 SSR2 SSR3 SSR4 ST3GAL1 STAC STAC2 STAM STARD3 STAU2 STK17B STMN1 STRA8 STRC STRN4 STT3B STX11 STX1A STXBP5 SURF4 SUSD3
SVBP SVIP SYK SYMPK SYNE1 SYPL2 SYT5 SYT6 TAF1C TALDO1 TANC2 TARDBP TAS1R1 TBC1D10C TBC1D15 TBC1D19 TBC1D23 TBC1D7 TBCD TBX3 TCEA3 TCEAL4 TCEAL7 TCEAL8 TCERG1
TDP2 TENM2 TENT2 TERB2 TFF3 TFRC TGFB1 TGIF1 THAP12 THBS4 THOC3 THRAP3 THSD7B THUMPD1 THUMPD2 TIA1 TIMCC TIMM44 TIPRL TKFC TKT TLCD4 TLE3 TLK1 TLR1
TLR2 TLR4 TLR9 TLX3 TM2D1 TMA7 TMBIM1 TMBIM4 TMBIM6 TMC2 TMC7 TMC8 TMED4 TMED5 TMEM106C TMEM135 TMEM14B TMEM14C TMEM167A TMEM167B TMEM170A TMEM175 TMEM177 TMEM178A TMEM179B
TMEM200A TMEM205 TMEM219 TMEM233 TMEM256 TMEM266 TMEM39A TMEM41B TMEM50A TMEM59 TMEM63A TMEM71 TMEM8B TMEM9 TMEM94 TMPRSS3 TMPRSS4 TMSB10 TMSB4X TMUB2 TNFRSF10C TNFSF11 TNFSF14 TOMM5 TOMM6
TOMM7 TOP1MT TOP2B TOPBP1 TOPORS TOR1A TOR2A TP53I13 TP53INP1 TP53INP2 TPGS1 TPRG1L TPT1 TRAF3IP2 TRAF7 TRAFD1 TRAP1 TRAPPC1 TRAPPC10 TREM1 TREM2 TREX1 TRIM21 TRIM25 TRIM33
TRIM50 TRIML2 TRMT2A TRPC1 TRPC4AP TSC2 TSC22D2 TSC22D3 TSFM TSHZ3 TSPAN17 TSR2 TSSC4 TTBK1 TTC22 TTC28 TTC39C TTLL6 TUBGCP3 TWF1 TXNDC12 TXNDC5 TYROBP TYRP1 U2AF1L4
UBA5 UBA7 UBAC2 UBALD2 UBE2D3 UBE2J2 UBE2K UBE2T UBP1 UBR5 UBXN1 UCN UCP2 UCP3 ULK1 UPP1 UQCC2 UQCR10 UQCRH UQCRQ URI1 USF1 USF2 USP1 USP19
USP20 USP21 USP3 USP36 USP39 UTP15 UTS2B UVRAG UXS1 VAMP5 VAMP7 VASP VCF1 VHL VIM VPREB3 VPS26C VPS37B VPS4B VPS52 VPS8 VRK1 VRK3 VWC2L WASHC3
WDFY1 WDR11 WDR43 WDR59 WDR74 WDR83OS WIPI2 WNT3A WNT7B WWC2 XAB2 XKR6 XPNPEP3 XRN2 YBX1 YIF1B YIPF5 YRDC YWHAZ ZBED11 ZBED8L ZBTB17 ZBTB3 ZBTB35 ZBTB43
ZC3H14 ZC3H18 ZCCHC10 ZCCHC2 ZCCHC8 ZCWPW2 ZDHHC18 ZDHHC4 ZEB2 ZFAND2A ZFAND2B ZFHX4 ZFP28 ZFP36 ZFPM2 ZFX ZFYVE27 ZGRF1 ZKSCAN3 ZKSCAN4 ZNF112 ZNF121 ZNF169 ZNF207 ZNF217
ZNF233 ZNF280B ZNF280D ZNF281 ZNF3 ZNF317 ZNF335 ZNF396 ZNF470 ZNF474 ZNF540 ZNF548 ZNF608 ZNF626 ZNF66 ZNF792 ZNF80 ZNHIT3 ZSCAN16 ZSCAN20 ZXDC ZYX ZZEF1

Set: BONE MARROW
